Bacterial Aspartate-semialdehyde dehydrogenase (Bact asd2)
Therapeutic Target Database, literature-reported target

Gene: Bact asd2
Synonyms: asd2; L-Aspartate-beta-semialdehyde dehydrogenase; ASADH; ASA dehydrogenase
Class: Aldehyde/oxo donor oxidoreductase
Function: Catalyzes the NADPH-dependent formation of L-aspartate- semialdehyde (L-ASA) by the reductive dephosphorylation of L- aspartyl-4-phosphate.

Drugs by highest clinical status
Investigative: S-sulpho-L-cysteine (inhibitor); Aspartate Semialdehyde (inhibitor); Cacodylate Ion (inhibitor); 2'-Monophosphoadenosine 5'-Diphosphoribose (inhibitor)
